# norepinephrine-epinephrine-mediated vasodilation involved in regulation of systemic arterial blood pressure

Organism: Gallus gallus
Source: Gene Ontology annotations
Aspect: biological process
Evidence codes: IBA biological aspect of ancestor

A process that results in an increase in the diameter of an artery during the norepinephrine-epinephrine response to blood pressure change.

Genes annotated directly (2):
- A0A8V0YDX3: involved in, IBA
- ADRB1 (adrenoceptor beta 1): involved in, IBA

Identifier: GO:0002025
Synonyms: noradrenaline-adrenaline vasodilation involved in regulation of blood pressure; norepinephrine-epinephrine vasodilation during blood pressure regulation; vasodilation by norepinephrine-epinephrine involved in regulation of systemic arterial blood pressure
Parent terms: is a negative regulation of systemic arterial blood pressure; is a vasodilation; part of regulation of systemic arterial blood pressure by norepinephrine-epinephrine
